Organism: Mus musculus
Source: miEAA, miRPathDB GO Biological process mature

microRNAs (19):
- mmu-miR-1224-5p
- mmu-miR-1960
- mmu-miR-1968-5p
- mmu-miR-291a-5p
- mmu-miR-291b-5p
- mmu-miR-3058-5p
- mmu-miR-3074-1-3p
- mmu-miR-3077-3p
- mmu-miR-328-3p
- mmu-miR-331-3p
- mmu-miR-335-5p
- mmu-miR-3475-3p
- mmu-miR-378a-3p
- mmu-miR-409-3p
- mmu-miR-486a-5p
- mmu-miR-486b-5p
- mmu-miR-493-3p
- mmu-miR-5133
- mmu-miR-673-3p

microRNA set: antigen processing and presentation of endogenous peptide antigen via MHC class I
